GO term: calcium channel inhibitor activity
Species: Bos taurus
Database: Gene Ontology annotations
Description: Binds to and stops, prevents, or reduces the activity of a calcium channel.
Identifier: GO:0019855
Parent terms: is a calcium channel regulator activity; is a ion channel inhibitor activity
Aspect: molecular function
Evidence codes: IBA biological aspect of ancestor; IEA electronic annotation; ISA sequence alignment

Genes annotated directly (3):
- FKBP1B (FKBP prolyl isomerase 1B): enables, ISA PMID:12508222
- FKBP1A (FKBP prolyl isomerase 1A): enables, ISA PMID:11341768
- SLC30A1 (solute carrier family 30 member 1): enables, IBA; IEA

Genes annotated directly: enables, IEA (7):
A0AAA9S9T4, CALM2, LOC783879, MCUB, PACSIN3, PHPT1, TNNI3
